GO term: regulation of immune response
Species: Arabidopsis thaliana
Database: Gene Ontology annotations
Description: Any process that modulates the frequency, rate or extent of the immune response, the immunological reaction of an organism to an immunogenic stimulus.
Identifier: GO:0050776
Parent terms: is a regulation of immune system process; is a regulation of response to stimulus
Regulates: regulates immune response
Child terms with annotated genes: immune response-regulating signaling pathway (65); regulation of innate immune response (142); negative regulation of immune response (29); positive regulation of immune response (102)
Aspect: biological process
Evidence codes: IGI genetic interaction; IMP mutant phenotype

Genes annotated directly (5):
- AT1G67470 (Protein kinase superfamily protein): involved in, IMP PMID:28499073
- AT2G37150 (RING/U-box superfamily protein): involved in, IGI with RPS2 PMID:36655859
- AT3G57750 (Protein kinase superfamily protein): involved in, IMP PMID:28499073
- NRPD2A (nuclear RNA polymerase D2A): acts upstream of or within, IMP PMID:22242006
- ZAR1 (HOPZ-ACTIVATED RESISTANCE 1): involved in, IMP PMID:28499073

Further genes annotated to more specific terms (147):
- ACD2 (accelerated cell death 2 (ACD2))
- ADF4 (actin depolymerizing factor 4)
- AGF2 (AT-hook protein of GA feedback 2)
- AHL19 (AT-hook motif nuclear-localized protein 19)
- AHL20 (AT-hook motif nuclear-localized protein 20)
- AOC1 (allene oxide cyclase 1)
- AOC2 (allene oxide cyclase 2)
- AOC3 (allene oxide cyclase 3)
- AOC4 (allene oxide cyclase 4)
- APK1A (Protein kinase superfamily protein)
- APK2A (protein kinase 2A)
- ARSK1 (root-specific kinase 1)
- AS1 (myb-like HTH transcriptional regulator family protein)
- AT1G06135 (uncharacterized protein)
- AT1G11960 (ERD (early-responsive to dehydration stress) family protein)
- AT1G17600 (Disease resistance protein (TIR-NBS-LRR class) family)
- AT1G44830 (Integrase-type DNA-binding superfamily protein)
- AT1G47370 (Toll-Interleukin-Resistance (TIR) domain family protein)
- AT1G61590 (Protein kinase superfamily protein)
- AT1G64300 (Protein kinase family protein)
- AT1G64460 (phosphatidylinositol 4-kinase gamma-like protein)
- AT1G67950 (RNA-binding (RRM/RBD/RNP motifs) family protein)
- AT1G72540 (Protein kinase superfamily protein)
- AT1G72840 (Disease resistance protein (TIR-NBS-LRR class))
- AT1G72860 (Disease resistance protein (TIR-NBS-LRR class) family)
- AT1G72890 (Disease resistance protein (TIR-NBS class))
- AT1G72940 (Toll-Interleukin-Resistance (TIR) domain-containing protein)
- AT2G01210 (Leucine-rich repeat protein kinase family protein)
- AT2G07180 (Protein kinase superfamily protein)
- AT2G31345 (uncharacterized protein)
- AT2G33550 (Homeodomain-like superfamily protein)
- AT2G45180 (Bifunctional inhibitor/lipid-transfer protein/seed storage 2S albumin superfamily protein)
- AT3G01300 (Protein kinase superfamily protein)
- AT3G01310 (Phosphoglycerate mutase-like family protein)
- AT3G09830 (Protein kinase superfamily protein)
- AT3G09980 (ankyrin repeat 30A-like protein (DUF662))
- AT3G14840 (Leucine-rich repeat transmembrane protein kinase)
- AT3G21650 (Protein phosphatase 2A regulatory B subunit family protein)
- AT3G22600 (Bifunctional inhibitor/lipid-transfer protein/seed storage 2S albumin superfamily protein)
- AT3G28690 (Protein kinase superfamily protein)
- AT3G45430 (Concanavalin A-like lectin protein kinase family protein)
- AT3G51570 (Disease resistance protein (TIR-NBS-LRR class) family)
- AT3G57730 (Protein kinase superfamily protein)
- AT4G16355 (ncRNA)
- AT4G17720 (RNA-binding (RRM/RBD/RNP motifs) family protein)
- AT4G19530 (disease resistance protein (TIR-NBS-LRR class) family)
- AT4G22305 (alpha/beta-Hydrolases superfamily protein)
- AT5G01020 (Protein kinase superfamily protein)
- AT5G03320 (Protein kinase superfamily protein)
- AT5G05300 (uncharacterized protein)
- AT5G11400 (Protein kinase superfamily protein)
- AT5G11410 (Protein kinase superfamily protein)
- AT5G15080 (Protein kinase superfamily protein)
- AT5G18610 (Protein kinase superfamily protein)
- AT5G25440 (Protein kinase superfamily protein)
- AT5G35580 (Protein kinase superfamily protein)
- AT5G45060 (Disease resistance protein (TIR-NBS-LRR class) family)
- AT5G56460 (Protein kinase superfamily protein)
- AT5G65600 (Concanavalin A-like lectin protein kinase family protein)
- ATERDJ3B (DNAJ heat shock family protein)
- BEE2 (BR enhanced expression 2)
- BGLU42 (beta glucosidase 42)
- BIK1 (botrytis-induced kinase1)
- BOP1 (Ankyrin repeat family protein / BTB/POZ domain-containing protein)
- BOP2 (Ankyrin repeat family protein / BTB/POZ domain-containing protein)
- BPA1 (binding partner of acd11 1)
- CERK1 (chitin elicitor receptor kinase 1)
- CHIA (chitinase A)
- CIB1 (cryptochrome-interacting basic-helix-loop-helix 1)
- CLC-D (chloride channel D)
- CPSF30 (cleavage and polyadenylation specificity factor 30)
- CRT1 (compromized recognition of TCV 1)
- CST (Protein kinase superfamily protein)
- EFR (EF-TU receptor)
- EFS (histone-lysine N-methyltransferase)
- ERF-1 (ethylene responsive element binding factor 1)
- ERF2 (ethylene responsive element binding factor 2)
- ERF4 (ethylene responsive element binding factor 4)
- ERF8 (ethylene response factor 8)
- ESC (Putative AT-hook DNA-binding family protein)
- FLS2
- FZL (FZO-like protein)
- GILP (GSH-induced LITAF domain protein)
- GLIP1 (GDSL lipase 1)
- GLR3.3 (glutamate receptor 3.3)
- GLR3.6 (glutamate receptor 3.6)
- GRL (transcription activator)
- GSL05 (glucan synthase-like 5)
- HBI1 (basic helix-loop-helix (bHLH) DNA-binding superfamily protein)
- IDD4 (indeterminate(ID)-domain 4)
- JAR1 (Auxin-responsive GH3 family protein)
- Kin3 (Protein kinase superfamily protein)
- LECRKA4.1 (lectin receptor kinase a4.1)
- LIF2 (RNA-binding (RRM/RBD/RNP motifs) family protein)
- LOL1 (lsd one like 1)
- LYK3 (protein kinase family protein / peptidoglycan-binding LysM domain-containing protein)
- MAP3KA (mitogen-activated protein kinase kinase kinase 3)
- MAPKKK5 (mitogen-activated protein kinase kinase kinase 5)
- MEMB12 (membrin 12)
- MKK3 (mitogen-activated protein kinase kinase 3)
- MKP2 (MAPK phosphatase 2)
- MKS1 (MAP kinase substrate 1)
- MOS2 (D111/G-patch domain-containing protein)
- MPK6 (MAP kinase 6)
- MYB72 (myb domain protein 72)
- NAC6 (NAC domain containing protein 6)
- NAK (Protein kinase superfamily protein)
- NUDT7 (MutT/nudix family protein)
- PAPS1 (poly(A) polymerase 1)
- PBA1 (N-terminal nucleophile aminohydrolases (Ntn hydrolases) superfamily protein)
- PBL1 (PBS1-like 1)
- PBS1 (Protein kinase superfamily protein)
- PBS3 (Auxin-responsive GH3 family protein)
- PEN3
- PK1B (protein kinase 1B)
- PR1 (pathogenesis-related protein 1)
- PRXCA (peroxidase CA)
- PRXCB (peroxidase CB)
- PUB12 (armadillo/beta-catenin repeat protein)
- PUB13 (plant U-box 13)
- PUB15 (Plant U-Box 15)
- RAP2.7 (uncharacterized protein)
- RIN13 (RPM1 interacting protein 13)
- RIN2 (RPM1 interacting protein 2)
- RIN3 (RPM1 interacting protein 3)
- RIN4 (RPM1 interacting protein 4)
- RIPK (Protein kinase superfamily protein)
- RLP18 (miscRNA)
- RLP23 (receptor like protein 23)
- RLP42 (receptor like protein 42)
- RPP1 (Disease resistance protein (TIR-NBS-LRR class) family)
- RPS2
- RPS4 (Disease resistance protein (TIR-NBS-LRR class) family)
- RPS5 (Disease resistance protein (CC-NBS-LRR class) family)
- SAR3 (SUPPRESSOR OF AUXIN RESISTANCE 3)
- SCD1 (stomatal cytokinesis defective / SCD1 protein (SCD1))
- SD1-29 (S-domain-1 29)
- SDF2 (stromal cell-derived factor 2-like protein precursor)
- SIZ1 (DNA-binding protein with MIZ/SP-RING zinc finger, PHD-finger and SAP domain-containing protein)
- SOBER1 (carboxylesterase)
- SOBIR1 (Leucine-rich repeat protein kinase family protein)
- TMM (Leucine-rich repeat (LRR) family protein)
- TOE2 (target of early activation tagged (EAT) 2)
- TTR1 (Disease resistance protein (TIR-NBS-LRR class))
- UGT73C7 (UDP-glucosyl transferase 73C7)
- WRKY70 (WRKY DNA-binding protein 70)
- XLG2 (extra-large GTP-binding protein 2)
